# hypogonadotropic hypogonadism 10 with or without anosmia

Organism: Danio rerio
Source: Alliance of Genome Resources disease annotations
Evidence codes: IEA electronic annotation

A hypogonadotropic hypogonadism that has material basis in homozygous mutation in the TAC3 gene on chromosome 12q13.

Associated genes (2):
- tac3b (tachykinin precursor 3b): implicated via orthology, IEA based on TAC3 (Hsa)
- tac3a (tachykinin precursor 3a): implicated via orthology, IEA based on TAC3 (Hsa)

Identifier: DOID:0090089
Synonyms: HH10
Parent terms: is a autosomal recessive disease; is a hypogonadotropic hypogonadism; is a Olfaction Disorders
